Pitx1 (paired-like homeodomain transcription factor 1)
Mus musculus, TFLink, small- and large-scale evidence

Targets (1861):
Sigmar1, Slc16a5, Rpa3, Fnbp4, Relch, Gm10382, Nthl1, Mcm7, Cenpu, Ccdc148, Sfxn5, Slc2a9, Krt42, Tfb2m, Ell2, Zfp236, Ttc24, Sufu, Gm11168, Gm37240, Zc3hc1, Tbc1d15, Glrx, Rbm20, Gtf2ird1,
Eif3d, Izumo4, Six4, Kcp, Sec61g, Gimap6, Med16, Atxn7l1, Cdc5l, Hivep1, Gga1, Otud6b, Slitrk6, Gm5444, Ndufa12, Hnrnph3, Angel2, Gria1, Bag3, Atf6, Igsf5, Dux, Ascc3, Khsrp, Spred2,
P3h4, Dcaf17, Lasp1, Osbpl5, Hs3st3a1, Lrrc18, Eif3k, St3gal6, Esyt2, Pex13, Cd300lb, Cry1, Trim44, Zfp764, Pabir1, Washc2, Phlpp2, Trim6, Gata3os, Drosha, Myom3, Psmd4, Ctso, Kitl, Abca17,
Snx27, Flrt3, Ypel3, Sack1a, Nck2, Ap1ar, Havcr2, Lrrc45, Gm49342, Twsg1, Gtpbp10, Ubb, Ccng1, Crip1, Tiam1, Crnn, Zmiz2, Zmynd8, Ephb3, Slit3, Rpl35a, Tma7, Rpf1, Slc39a13, Cdk20,
Atg12, Arhgap32, Mrpl41, Bscl2, Ndufs7, Akr1a1, Ptbp1, Cdc123, Slco4a1, Klk10, Dbf4, Plec, Dyrk3, Nsun2, Ap2b1, Mzf1, Sde2, Ranbp3, Itch, Srpra, Nabp1, Fgfr2, Igf2r, AU040320, Alox12,
Hoxa1, Elf5, Ptgr2, Dennd2c, Aaas, Iqschfp, Pex3, Tubgcp4, Gapdh, Nfasc, Gss, Ighmbp2, Emp1, Nav1, 4930519P11Rik, Mcfd2, Dclk1, Hal, Btbd8, Eef1g, Pmf1, Aldh9a1, Smtnl1, Slc16a13, Cbx1,
Sh3yl1, Htr3a, Ncoa2, Washc1, Pde7a, Mfsd6, Map1b, Pigo, 1810062G17Rik, Tjp2, Fshb, Kif9, Stk11ip, Nfkbiz, Irf7, Rab3il1, Prr11, Lrrc27, Cep250, Zfp11, Mpp2, Med29, Pkp4, Foxn3, Tmem132a,
Rfk, Mgst3, Ivd, Rgs12, Myo9a, Stk11, Scamp2, Kif2c, Hyal1, Macrod2, Maml1, Rbm47, Mrpl18, Foxp1, Zng1, Nat8f1, Aar2, Nfkb2, Ppp1r9a, Cldn12, Rabl3, Chpt1, Zscan22, Tomm70a, Abhd10,
Fli1, Virma, Trpd52l3, Pdlim5, Cpxm2, Lias, Ap5m1, Zfp871, Epb41l3, Ywhae, Acadsb, Arnt, Gnb1l, Asb4, Bmpr1b, Plk1, Atad1, Tigd2, H1f5, Mbd6, Plekhb1, Adamtsl5, Nbea, Kbtbd3, Polr2a,
Vps26a, Snapc5, Zswim8, Vangl1, Zc3h6, Chchd4, Asap1, Hbp1, Nav3, Mad2l1bp, Rexo2, Ankrd65, Prepl, Pnpla3, Zfp120, Tbp, Cd2bp2, Rnf5, Tmem39a, Zfyve19, Egf, Polr2e, Vrk2, Smg9, Tatdn1,
Dennd11, Ccdc51, Cish, Nprl3, Rbm8a, Med6, Smim33, Syne3, Cyb5r4, Dnajb12, Arid1a, Pecam1, Ubr4, Hspa5, Knl1, Gpr108, Zdhhc17, Dph5, Pcnx3, Ppil4, Glt28d2, Tmem126a, Rbm39, Brf2, Herc4,
Zbtb6, Fip1l1, Slc35b1, Atl3, Gm10644, Fkbp2, Dclre1c, Cep290, Lars1, Etaa1, Galnt3, Erich1, Oma1, Mab21l1, Fam111a, Arl4d, Krt15, Rad9a, Gm10718, Pla2g4a, Gucd1, Tmem40, Ankrd40, Tnrc6b, Whr1,
Sqstm1, Mocs2, Ext1, Gucy1a2, Dus4l, 1810024B03Rik, Tbcd, Vgll4, Rtn4ip1, 4930558K02Rik, Msh5, Mrln, Chmp2b, Hspb1, Crkl, Ciz1, Dctn1, Rnd3, Nop2, Zbtb37, Elf2, Trpm2, Fetub, Bambi, Syne2,
Mrpl28, Ninl, Rasgef1b, Smim19, Srrt, Zfp729a, Hint3, Oit3, Arcn1, Acbd4, Dennd3, Mrpl24, Pdlim1, Mafb, Ccm2, Mvb12a, Agpat1, Trmt112, Man1a, Gm49948, Nelfcd, Aldh3a1, Chl1, Ints2, Rbbp8,
Gm21738, Mboat2, Copz1, Ormdl2, Ubap2l, Erlin2, Ablim1, Ercc4, Dxo, Ppan, Bpgm, Hps4, Anxa5, Wdr91, Luc7l, Tmem230, Abcd3, Rbm4, Rgl1, Dtx3, Jag1, Lama3, Klf13, Mex3c, Ugt1a1,
Hdgfl2, Rnpc3, Birc2, Samd13, Fam241a, Grcc10, Foxred1, Cntnap5b, Dhrs11, Spry4, Ndufaf3, Uap1l1, Wipf2, Txnl4b, Abcf1, Rnpep, Slc30a6, Lhpp, Eef1a1, Ugt1a6a, BC029722, Zfp146, Amhr2, Snrnp200, Rxrg,
Pcm1, Csrnp3, Fh1, Cstf3, Abca4, Sulf1, Nadk, Lnpep, Scg2, Vgf, Tnpo1, Sgpl1, Chac2, Sema3a, Rd3, Tmem43, Micu1, Dclre1a, Ugt1a6b, Senp8, Chrnb1, Nfatc2ip, Donson, Strn3, Cep41,
Nif3l1, Aasdhppt, Meis2, Rbms3, Chuk, Bod1, Cct8, Fam229b, Wbp2, Stoml1, Vcam1, Gipc2, Lgr6, Rpl10a, Zfp623, Taf6l, Exosc4, E2f2, Psme3ip1, Prdx5, Pdzd7, Pyroxd2, Sarnp, Dynll1, Tbc1d16,
Spata31e2, Fam168a, Morn4, G3bp1, Tmem258, Krt14, Hip1r, Harbi1, Khk, Tmem212, Nipbl, Zfp7, Litaf, Vps25, Acox3, Sinhcaf, Ferry3, Rchy1, Csnk1g1, Hspa8, Gna13, Clns1a, Phf5a, Cs, Mrm3,
Gjc1, Cox15, Pfdn5, Dnajc5, Pigs, Mettl27, Mta1, Eif1, Ndufs3, Calm1, Barx1, Gcc2, Sptbn1, Slc35e4, Slc36a2, Krt17, Ltb4r2, Pnpla7, Rcn3, Psma1, Sun1, Atosb, Krt5, Men1, Rps19bp1,
Gramd4, Slc18a1, Endov, Tet1, Rdm1, Fscn1, Gtf2e1, Gapvd1, Polr3k, 1700064H15Rik, Zscan29, Exph5, Bcas3, Hoxa9, Nbeal1, Cmtm6, Trim16, Misfa, Zfp365, Stx16, Hsp90aa1, Zfp282, Xxylt1, Heatr1, Phldb2,
Foxc2, Sh2d5, Med11, Pcbp3, Otogl, Bola1, 4933406P04Rik, Cip2a, Ociad1, Tfam, Nr1d1, Proser1, Tcf4, Epg5, Nup155, Hddc3, Trak2, Dennd2a, Itprip, Eif5a2, Shc1, Nr2c1, Asns, Tmc6, Bmal1,
Cutc, Cltc, Psmd5, Afg1l, Tspan17, Tbc1d32, Kat5, Fsbp, Ufsp2, Aass, Zfp511, Dzip3, Ints12, Tcaim, Clasp1, Stk38, Rbm18, Cenpo, Wdtc1, Wdr47, Ctbp2, Cflar, Mitd1, Sesn1, Hjurp,
Ccdc186, Btg3, Srd5a1, Usp48, Lrr1, Slc35a3, Ppp2r2d, Ndufb9, Rbm25, Eps15, Irgq, Septin9, Zfp36l2, Lsm4, Eva1a, Dctn2, Sash1, Tmco1, Sema6a, Palb2, Trim34a, Ppargc1a, Sbno1, Cc2d2a, Noc3l,
Pole2, Slc39a6, Fermt1, Mtmr11, Atg4c, Polg, Apeh, Cimap3, Mob3a, Synm, Mettl25b, Prim1, Sfi1, Thyn1, Elmod3, Dcp2, Ccdc28a, Spsb4, Serinc1, Abhd17b, Acyp1, Ccdc38, Rmnd1, Tns2, Phf14,
Zfp609, Irx2, Kmt2a, Sfxn2, Tmem242, Srrm2, Zscan21, Pde4d, Fads2, C1d, Rad9b, Ints1, Isl1, Luc7l2, Cryz, Dscc1, Mettl15, Map4k3, Myh14, Parva, Atg5, Ift46, Bcl7a, Aftph, Dse,
Tmigd1, Dot1l, Cdkn1b, Acaa1a, Snrpc, Esrp2, Ankfy1, Ssh2, Mrpl30, Map4k1, Pyroxd1, Kif17, Ipo8, Prdm4, Ing3, Ccdc138, Dcaf4, Kifbp, Csmd3, Tbc1d23, Ttc17, Tbc1d10a, Kcnab2, Elobl, Tmem267,
Csrnp2, Flot1, Kremen1, Mrpl45, Gpx8, Cisd2, Bcl6, Mtarc1, Dcun1d4, Adarb1, Sp2, Gstp3, Lbh, Id1, Parvb, Cblb, Cacna1a, Eif4a1, Zfp574, Tcp1, Ikbip, Stat3, Rock1, Rev3l, Map2k7,
Phyhd1, Clock, Hdhd3, Dmac2l, Ptpa, Pa2g4, Cpsf6, Fam162a, Mtnd2, Mid1, Zbtb26, Actl6a, Hmg20b, Sipa1l3, Zfp184, Cyb561a3, Smcp, Itprid2, Lum, Cenpa, Nxf1, Nudt13, Caprin2, Raph1, Ccdc40,
Mapk1ip1, Kctd1, Spdye4b, Tmem47, Gsto2, Dhx38, Spindoc, Taf5, Tubd1, Ssh1, Ikzf5, Entr1, Oasl1, Ppip5k2, H2ac18, Lrrc75a, Trub1, Cln8, Dhx16, Eya2, Magi1, Mdm2, Ube2i, Ccdc87, Lrrc10b,
Rpl30, Cxxc4, Tomm20, Iqcg, Hnrnpd, Hagh, Pus10, Zfp809, Adprh, Zc3h12a, Dpagt1, Pdgfra, Heatr5b, Zbed6, Eml3, Trip4, Mrpl21, Add3, Stom, Tgfbrap1, Ramac, Scel, Garre1, Hspa9, Dapk3,
Shmt1, Foxp4, Myh6, Plscr1, Mtnd6, Tardbp, Nek9, Mlph, Sfr1, Fhl4, Fcf1, Amotl1, Hoxd4, Stra6l, Gm26938, Ccrl2, Ibtk, Mindy4, Smad6, Tmc8, Xdh, Psph, Ddt, Mtmr10, Gm9776,
Ttll9, Gramd1b, Pde4b, Arhgap23, Psmg3, Maskbp3, Oas1c, Hoxa5, Psenen, Sgms1, Gas1, Dpp9, Prdx2, Rrm1, Lama2, Zranb2, Inka1, Lnpk, Drc4, Dennd1b, Zfp13, Pex5l, Tenm4, Map4, Entpd6,
H4c1, Dmxl1, Aggf1, Dsc2, Ppm1d, Pik3ip1, Myl6, Etl4, Slc25a35, Pmpca, Glt8d2, Anxa8, Stra6, Tomm5, Rnf145, Ror1, Plcd3, Trbv31, Cbfa2t2, Selenom, Rubcnl, Cdkn1a, AA474408, N4bp2l2, Limk2,
Lamb2, Entpd7, Abcf2, Smo, Drap1, Fggy, Banf1, Psmb4, Dynlt4, Atraid, Apobec3, Tmsb10, Rfc2, Rgs3, Ubl5, Dido1, Rspry1, Igbp1, Zswim7, Dhx8, Fbxo48, Pop5, Atp1b3, Rab4b, Srsf1,
Cideb, Cybc1, Stil, Prr14, Glmp, Dnaaf10, Dusp5, Ahsa2, Gmds, Rprd1b, Srrd, Tenm3, Trim71, Adnp, Ern1, Acad8, Szrd1, Nhlrc3, Col2a1, Hsbp1, Fry, Mtf2, Rnf43, Pus3, Tsku,
Meox2, Cops4, Clcn3, 2310022A10Rik, Ptp4a1, Pigc, Mfap1b, Ankrd22, Rps11, Ttc39d, Fam110a, Zmym4, Zfc3h1, Eci1, Gnai2, Tnni2, Zfp738, Zfp788, Crygf, Metap2, Bzw2, Kctd10, Cox18, Ik, Ints6,
Ppwd1, Polr1b, Hrh1, Dus3l, C2cd2l, Kbtbd2, Mecp2, Plxnb1, Fbxl6, Nanp, Abcb8, Ptges3l, Cnst, Pigg, Gdap2, Tbce, Mospd3, Rin1, Coq8b, Prkab2, Pemt, Napg, Abcc10, Uba3, Atp10d,
Rps2, Cnot2, Utp23, Arhgap18, Tmem223, Eif3b, Ddias, Fign, Mmgt2, Tpgs1, Mrps9, Fxyd2, Uqcc6, Fen1, Cops7a, Hnrnpul1, Mad2l1, Ddx10, Cfap298, Fkbpl, Arrdc1, Dnajc16, Dusp6, Ltbp1, Slc16a4,
Rnaseh2a, Itga2b, Hcfc2, Zpld1, Ogdh, Sap30bp, Sptssb, Map3k11, Prkg1, Prickle1, Etfrf1, Perp, Lyrm1, Atp5mj, Gm19426, Mat2b, Sat2, Slc25a39, Pcnp, Rcan1, Abhd11, Stfa3, Zfp113, Tril, Sec63,
Hax1, Hsp90b1, Vmn1r4, Plekhj1, Drc8, Ubtd2, Wsb2, Lmbr1, Abcc1, Supt7l, Polr2m, Coxfa4, Lrba, Mpdz, Camkmt, S100a6, Idh1, Acin1, Elavl2, Add1, Trappc10, Tube1, Enpp3, St13, Trim11,
Snrpb2, Rpia, Il31ra, Limch1, Med24, Pak6, Syt8, Sertad4, Fabp5, Rsph3b, Scp2, Sart1, Lrrc57, Msl3l2, Tmem205, Xaf1, Rab43, Ocln, Lin7c, Ttc21b, Mtus1, Acsbg1, Milr1, Lrpprc, Sf3a2,
Psmd1, Eapp, Fbxl19, Cemip, Mib1, Zbtb20, Ark2c, Lmo3, Opa1, Epb41l5, Rex1bd, Elmo2, Zfp566, Ndufa9, Nr5a2, Gm10722, Btbd3, Mrm1, Ccl2, Stx12, Slc12a6, Cox6c, Timm13, Angel1, Mettl25,
Taf13, Ptrhd1, Depp1, Sdf2, Jade1, Gpn1, Klf4, Qtrt2, Gtf3a, Slc4a1ap, Camk1g, Anxa2, Mknk1, Prpf39, Cd9, Grip1, Tsc22d4, Angptl1, Dctn5, Tubgcp2, Pbld2, Pex12, Myo6, P4ha2, Rbak,
Rnf103, Ncdn, Evi5l, Arf3, Pcdh8, Tmtc3, Samtor, Rps6kb2, Tcof1, Etfbkmt, Gnat3, Fzd4, Lsp1, Cript, Ikbkg, Arx, Slc22a4, Ciao3, Prpf3, Lhb, Npc1, Cd274, Aco2, Tax1bp1, Zfp143,
Tacstd2, Dab2ip, Isg20l2, Bcar3, Ap4m1, Top1, Aloxe3, Pdk3, Ubap1, Ednra, Usp25, St6galnac5, Ppil3, Casc3, Slc52a2, Ncstn, Adam15, Ago2, Slc19a2, Ndufb10, Rph3al, Snrpd3, Ube2g1, Mrpl37, B230217C12Rik,
Ddx25, Strbp, Scmh1, Kdm2b, Dhx40, Hacl2, Ehd3, Sin3a, Tle6, Hunk, Arel1, Tsc2, Bmp5, Foxj2, Shoc2, Usp15, Tbc1d5, Arhgap26, Thpo, Rom1, Mtfr1l, Tex14, Gm20715, Nqo1, Zfp563,
Slc1a1, Rab38, Lpp, Tmem120b, Rsu1, Kazald1, Suclg1, Ppp3ca, Pnp, Ing1, Zup1, Ttc19, Glrx2, Ddr1, Gng12, Ap1s3, Smim26, Ap3b1, Lifr, Ift122, Ubap2, Ptges, Wwox, Itln1, Sirt3,
Cyp46a1, Hoxa7, Gm38119, Tmed2, Arl3, Flad1, Blcap, Nhsl1, Mios, Rdh16f1, Mta2, Dcp1a, Mbtd1, Poldip3, U2af2, Vps35, Chm, Kdm1b, Hmgb2, Mrpl40, Espl1, Ube2r2, Clec12a, Ncaph2, Dynlt2b,
Ctsh, Mtnd5, Pno1, Lrrc8a, Slc37a2, Actn4, Mix23, Recql5, Mylk, Cenpx, Phxr2, Stn1, Sec23b, Zfp768, Arl15, A2m, Syn3, Smarcd2, Ccdc57, Umad1, Rtl8b, Gabpb2, Scd2, Rab15, Metap1,
Bclaf1, Rbpj, Gpt2, H2-T24, Ndrg1, Stat5b, Srsf11, Iftap, Plgrkt, Rnf24, Thap12, Slc3a2, Hmgcr, Cep85, Abcd2, Tbx4, Tmem126b, Aldh16a1, Rbbp5, Arhgap24, Crls1, Pnn, 9530068E07Rik, Dpm2, Dnai1,
Syncrip, Acp1, Ndufa2, Wdr18, C2cd4b, Cobll1, Cmtm7, Slc6a13, Nabp2, Krt33a, Gm42688, Ndel1, Laptm4a, Cog1, Gm10719, Mical1, Nme5, Sirt6, Fmo6, Haus2, Tsc22d2, Pradc1, Ptn, Gla, Ighv1-69,
Poc5, Dazap1, Sgsh, Incenp, Tmbim4, Baz2b, Rpl3, Cntnap2, Angptl4, Agrn, Sertad2, Wnt11, Sgsm2, Pum3, Tpd52, Slk, Ggta1, Ctf1, Asap3, Mapre1, Calm2, Rabl2, Fam219a, Lrrfip2, Zfp428,
Zfp622, Gstm4, Ccdc85c, Hoxa11, Nrde2, Lbr, Mpzl1, Cdk5r2, Gstcd, Nagpa, Tyw3, Cntn4, Aknad1, Grhl1, Or5af2, Rnf4, Lman2l, Ttc13, Pbld1, Brpf1, Plpp3, Rtn3, Ccdc59, Ttc28, Zkscan5,
Gfpt2, Fam8a1, L3mbtl2, Mark2, 3110070M22Rik, Rusf1, Hspb8, Kifc5b, Echs1, Gatb, Cyth2, Tk2, Trpm8, Commd1b, Dnm3, Xpnpep1, Ankrd13c, Col1a1, Kbtbd4, Epn1, Ssbp1, Nt5c3, Nsun6, Crybg2, Shld1,
Gls, Cnksr3, Cuedc2, Lmf2, Vim, Nup85, Uhmk1, Sbk1, Cdc50b, Rbm33, Calr3, Abca3, Ubxn1, Polr3b, Fhl3, Mroh1, Wdr76, Snd1, Fgd4, Adprs, Rhob, Kiaa1522, Arl6, Zc3h11a, Kctd5,
Ccdc126, Sumf1, Gata3un, Rnf220, Arfgap2, Mapda, Sft2d1, Tom1l2, Adgrb3, Ankhd1, Pced1a, Dglucy, Iqcj, Pomgnt1, Naa25, Gripap1, Rassf1, Ska2, Etv6, Accs, Cox7a2l, Gabarapl1, Eif3c, Utp3, Daw1,
Csnk1d, Cutal, Tlk1, Mfap1a, Prr29, Prss46, Gprc5a, Rpl9, Pop7, Fos, Mfsd1, Pih1d1, Cdipt, Lmln, Znhit6, Rdh1, Tomm7, Map3k4, Kcns1, Pprc1, Pot1a, Gm26920, Rnf146, Ap3s1, Tbc1d31,
Smarcd1, Cuedc1, Nme7, Pik3c2a, Gm4861, Crabp2, Drp2, Adam17, Dcun1d3, Upf2, Cul3, Shank2, Nup54, Mterf4, Tfip11, Gm10717, Dtd1, Tbx1, Asb1, Pde9a, Slc29a2, Il17re, Kcnn3, Atg10, Tert,
Ccdc159, Tapbp, Rps6kb1, Sec22b, Rhbdl2, Gpbp1, Slc4a2, Eps8, Taco1, Calm3, G6pdx, Tab2, Oprm1, Prss16, Rnf225, Itfg2, Jmjd1c, Bhlhe41, Efemp2, Nup58, Amd1, Hnrnph2, Otub2, Gtf2a1, Frzb,
Mospd1, Celf2, Rnf41, Mdc1, Lratd2, Gm27029, Zeb2, Pank1, Mettl4, Nap1l1, Pou2f1, H3-3a, Col17a1, Mcm10, Krt35, Pdcd5, Tpmt, Asf1b, Srp72, Fam149a, Atf7ip, Nav2, Eed, Prkg2, Arid1b,
Mtmr6, Tm2d2, Mlf2, Lrrc8d, Epha7, Cdca5, Polr2j, Hexim1, Sptlc3, Gid8, Gosr2, Washc3, Stard13, Psmd13, Copg1, Tef, Adam9, Ereg, Ube4b, Slx4, Rmnd5b, Phykpl, Phkg2, Klhl9, Tti1,
Dhrs7b, Tmem179b, Nemp2, Klhl18, Etfb, Rtn4, Gask1b, Ric8b, Adamtsl4, Rac1, Vps37c, Sucla2, Mrpl33, Pym1, Actn2, Olr1, Fam241b, Kat7, Eif1ad, Sgo2, B4galnt3, Prkx, Ssbp2, Vps33b, Mgat4b,
Tbkbp1, Cav1, Xrcc5, Apaf1, Ints10, Cbx5, Bcl9, Anapc2, Rad54l, Btg1, Arhgap28, Tlr3, Afmid, Src, Dcdc2a, Gcc1, Cep72, Mcub, Tprkb, Ginm1, Atrip, Cwc25, Top1mt, BC049762, Arpin,
Mettl3, Cpa2, Rps27l, Zyx, Mroh2a, Pan2, Kif5c, Eif5, Trim2, Degs1, Hoxc6, Ppm1j, Hif1a, S100a2, Lrtm1, Golim4, Serpine1, Gzf1, Nop56, Snrnp70, Zfpl1, Zswim6, Kirrel1, Grb2, Cfap69,
Sox12, Zfp639, Fhad1, Blzf1, Lamp1, Tmem79, Stx7, Ankrd35, Kdsr, Lims1, Tk1, Mrrf, Trp53bp1, Catip, Morc3, Gm10428, Dnai7, Adgrv1, Cacybp, Zbtb7b, Ppm1l, Lrrtm3, Timm21, Ogn, H3c2,
Cyb5r1, Ppp2ca, Serpinb6b, Actr10, Map3k2, Slc25a25, Rfx5, Hoxc9, Lemd1, Fam181b, Xrcc6, Dctn4, Hbs1l, Tnrc6c, Pard3, Polr2b, Bmper, Vps29, Senp1, Armh3, Fbxl12, Slc9a8, Akr1b8, Lamp2, Fbxw4,
Atg101, Cdiptos, Tsr1, BC025920, Impa1, Aqp9, Cdk14, Ints5, Engase, Rbm6, Stam, Esm1, Ufl1, Cracdl, Prcp, Rpl36, Pelo, Cacna2d1, Ncam1, Mcm3ap, Tsen2, Tbl1xr1, Asap2, Bud13, Eif4e,
Pou3f3, Ptpn22, Ss18l2, Tafa2, Slc25a44, Krr1, Ppbp, Atp6ap2, Cog5, Edrf1, Ampd3, Tgif1, Krt6a, Paf1, Apobec1, Ppp3r1, Zfp608, Ucp2, Drc3, Sdc2, Rab21, Cox19, Siva1, Dcph1, Slc26a11,
Commd1, Chka, Pcna, Smim30, Tbx3, Wdr38, Fam133b, Cand1, Ing2, Srrm3, Igf2bp1, Cipc, Zfp791, Thap2, Dedd, Serpinb5, Nudt5, Vezt, Srgap3, Ube2j2, Scarb1, Lmbr1l, Wnt5a, Capzb, Pawr,
Cenpk, Larp4, Baalc, Ppp5c, Cop1, Axin2, Carinh, Sult2b1, Phyh, Rbpms, Skida1, Xpnpep3, Shroom3, Utp25, Homer3, Klrb1a, Utp18, Arhgef17, B930094E09Rik, Vps45, Tgfb2, Nol4l, Osbpl8, Vps33a, Lta4h,
Dock4, Cklf, Lamtor1, Tcf3, Lrrc40, Gm4792, Mtln, Usp43, Plaur, Rps5, Surf6, Dst, Ttc5, Prrg4, Ppm1f, 4930404H24Rik, Exoc5, Mtarc2, Nutf2, Hells, Tmbim1, Tmem95, Fzd2, Chek2, Fbxo30,
Glcci1, Eva1b, Armc3, Ccdc68, Bdnf, Tnrc18, Zcchc4, Wdr5b, Myo1e, Wnt5b, Mettl8, U2af1l4, Slc5a6, Tmem138, Tefm, Zfp960, Lactb, Gpx1, Vps28, Sec61a1, Mtcl1, Clcn4, Kdm5a, Btbd19, Chchd3,
Samd9l, Cnnm2, Retsat, Kansl3, Gtf2h5, Mtnd1, Abraxas2, Hnrnpu, Lhfpl7, Ephb1, Wfikkn2, Gsto1, Sec13, Irak1bp1, Ganc, Hscb, Rbm4b, Dhrs9, Zcchc14, Slc43a2, Bspry, Bmf, Cald1, Lsm6, Mia2,
Ino80, Mrps28, Vps16, Rnf14, Gpatch11, Jup, Trmt11, Gstp1, Plk4, Senp2, Copa
